SAT1
Homo sapiens, miEAA, NPInter mature

microRNAs (139):
hsa-miR-320b hsa-miR-139-3p hsa-miR-320d hsa-miR-877-3p hsa-miR-377-3p hsa-miR-93-3p hsa-miR-182-3p hsa-miR-493-3p hsa-miR-96-3p hsa-miR-652-3p hsa-miR-138-1-3p hsa-miR-544a hsa-miR-433-3p hsa-miR-3183 hsa-miR-25-3p hsa-miR-181c-3p hsa-miR-449b-3p hsa-miR-513b-5p hsa-miR-511-5p hsa-miR-875-3p hsa-miR-449c-3p hsa-miR-613 hsa-miR-186-3p hsa-miR-34b-3p hsa-miR-2054
hsa-miR-4258 hsa-miR-4252 hsa-miR-1262 hsa-miR-122-3p hsa-miR-195-3p hsa-miR-1261 hsa-miR-103a-2-5p hsa-miR-4264 hsa-miR-192-3p hsa-miR-592 hsa-miR-944 hsa-miR-513c-5p hsa-miR-132-3p hsa-miR-370-3p hsa-miR-3128 hsa-miR-767-3p hsa-miR-3117-3p hsa-miR-205-3p hsa-miR-599 hsa-miR-9-3p hsa-miR-607 hsa-miR-1538 hsa-miR-183-3p hsa-miR-708-3p hsa-miR-608
hsa-miR-300 hsa-miR-3185 hsa-miR-876-3p hsa-miR-1-3p hsa-miR-514b-3p hsa-miR-541-3p hsa-miR-409-3p hsa-miR-573 hsa-miR-106a-3p hsa-miR-371a-3p hsa-miR-3130-3p hsa-miR-3129-5p hsa-miR-892a hsa-miR-187-3p hsa-miR-1298-5p hsa-miR-217-5p hsa-miR-449a hsa-miR-1915-3p hsa-miR-130b-3p hsa-miR-206 hsa-miR-519e-3p hsa-miR-935 hsa-miR-452-3p hsa-miR-494-3p hsa-miR-92a-1-5p
hsa-miR-199b-5p hsa-miR-320c hsa-miR-488-3p hsa-miR-455-3p hsa-miR-155-3p hsa-miR-581 hsa-miR-1283 hsa-miR-761 hsa-miR-1914-3p hsa-miR-1911-3p hsa-miR-1272 hsa-miR-34a-3p hsa-miR-424-5p hsa-miR-656-3p hsa-miR-342-3p hsa-miR-34c-3p hsa-miR-4289 hsa-miR-363-5p hsa-miR-515-3p hsa-miR-147a hsa-miR-4326 hsa-miR-212-5p hsa-miR-16-1-3p hsa-miR-595 hsa-miR-520d-3p
hsa-miR-1306-3p hsa-miR-218-1-3p hsa-miR-602 hsa-miR-374a-3p hsa-miR-497-3p hsa-miR-503-3p hsa-miR-1178-3p hsa-miR-381-3p hsa-miR-4268 hsa-miR-3202 hsa-miR-92b-3p hsa-miR-15b-5p hsa-miR-4285 hsa-miR-934 hsa-miR-1307-3p hsa-miR-367-3p hsa-miR-1289 hsa-miR-1250-5p hsa-miR-33a-3p hsa-miR-320a-3p hsa-miR-492 hsa-miR-486-3p hsa-miR-524-3p hsa-miR-593-3p hsa-miR-670-5p
hsa-miR-579-3p hsa-miR-495-3p hsa-miR-100-3p hsa-miR-744-3p hsa-miR-770-5p hsa-miR-556-3p hsa-miR-199a-5p hsa-miR-1227-3p hsa-miR-144-3p hsa-miR-33b-3p hsa-miR-181a-2-3p hsa-miR-136-3p hsa-miR-1825 hsa-miR-100-5p
